microRNA set: cell-cell junction maintenance (GO:0045217)
Species: Rattus norvegicus
Database: miEAA, GO Annotations indirect mature

microRNAs (1):
- rno-miR-34a-3p
